Organism: Candida dubliniensis CD36
Source: Gene Ontology annotations
Aspect: cellular component
Evidence codes: IEA electronic annotation

Genes annotated directly (1):
- CLC1 (Clc1p): located in, IEA

Further genes annotated to more specific terms (17):
- CD36_30650 (uncharacterized protein)
- PEP1 (type I sorting receptor)
- CD36_71500 (uncharacterized protein)
- CHC1 (clathrin heavy chain)
- CRN1 (Crn1p)
- APL2 (Apl2p)
- APM1 (Apm1p)
- LKH1 (bifunctional aminopeptidase/epoxide hydrolase)
- CD36_15810 (uncharacterized protein)
- CD36_42480 (beclin 1)
- CD36_40640 (uncharacterized protein)
- SSO2 (syntaxin)
- CD36_82060 (uncharacterized protein)
- APE2 (metallo-aminopeptidase)
- CD36_26080 (uncharacterized protein)
- APL4 (Apl4p)
- CDC42 (Rho family GTPase)

GO term: cytoplasmic vesicle
A vesicle found in the cytoplasm of a cell.
Identifier: GO:0031410
Parent terms: is a intracellular vesicle; part of cytoplasm
Child terms with annotated genes: endosome (11); Golgi-associated vesicle (2); transport vesicle (5); coated vesicle (5); endocytic vesicle (2); cytoplasmic vesicle membrane (5); secretory vesicle (1)
